GO0051567 histone h3 k9 methylation
Mus musculus, miEAA, miRWalk GO mature

microRNAs (3):
mmu-miR-125b-5p, mmu-miR-136-5p, mmu-miR-324-3p
